# transferase activity, transferring hexosyl groups (GO:0016758)

Organism: Saccharomyces cerevisiae
Source: YeastEnrichr library GO Molecular Function 2018
Set type: genes annotated to a Gene Ontology molecular function

Genes (26):
- GLC3 (1,4-alpha-glucan branching enzyme)
- ANP1 (Anp1p)
- KTR7 (putative mannosyltransferase)
- KTR3 (mannosyltransferase KTR3)
- YUR1 (mannosyltransferase YUR1)
- SUR1 (mannosylinositol phosphorylceramide synthase catalytic subunit SUR1)
- ALG9 (dolichyl-P-Man:Man(6)GlcNAc(2)-PP-dolichol alpha-1,2-mannosyltransferase)
- ALG1 (chitobiosyldiphosphodolichol beta-1,4 mannosyltransferase)
- GPI10 (putative glycosylphosphatidylinositol-alpha 1,2 mannosyltransferase)
- MNN11 (alpha-1,6-mannosyltransferase)
- GPI14 (glycosylphosphatidylinositol-alpha 1,4 mannosyltransferase I)
- ALG12 (dolichyl-P-Man:Man(7)GlcNAc(2)-PP-dolichol alpha-1,6-mannosyltransferase)
- MNN10 (alpha-1,6-mannosyltransferase)
- CSH1 (mannosylinositol phosphorylceramide synthase catalytic subunit CSH1)
- PGA1 (Pga1p)
- KTR5 (putative mannosyltransferase)
- PBN1 (Pbn1p)
- WBP1 (dolichyl-diphosphooligosaccharide-protein glycotransferase)
- IPT1 (inositolphosphotransferase)
- GPI18 (GPI-anchor transamidase GPI18)
- KTR2 (mannosyltransferase KTR2)
- GNT1 (glucose N-acetyltransferase)
- KTR4 (putative mannosyltransferase)
- AUR1 (inositol phosphorylceramide synthase)
- ALG6 (dolichyl-P-Glc:Man(9)GlcNAc(2)-PP-dolichol alpha-1,3-glucosyltransferase)
- SMP3 (glycosylphosphatidylinositol-alpha 1,2 mannosyltransferase)
